Addictive alcohol use
Homo sapiens, Human Phenotype Ontology gene annotations

An addictive behavior is defined as drinking excessive amounts of alcohol over a prolonged period of time, having difficulty in reducing the amount of alcohol consumed, strongly desiring alcohol, and experiencing withdrawal symptoms when not drinking alcohol.

Identifier: HP:0030955
Synonyms: Alcohol addiction; Alcoholism
Parent terms: is a Problematic alcohol consumption

Genes with this phenotype in their diseases (27):
- NABP1 (nucleic acid binding protein 1): Acute promyelocytic leukemia (ORPHA:520, occasional)
- SLC2A3 (solute carrier family 2 member 3): Huntington disease (ORPHA:399, occasional)
- BCOR (BCL6 corepressor): Acute promyelocytic leukemia (ORPHA:520, occasional)
- LEMD3 (LEM domain containing 3): Isolated osteopoikilosis (ORPHA:166119, occasional)
- TAS2R16 (taste 2 receptor member 16): alcohol dependence (OMIM:103780)
- RARA (retinoic acid receptor alpha): Acute promyelocytic leukemia (ORPHA:520, occasional)
- ADH1C (alcohol dehydrogenase 1C (class I), gamma polypeptide): alcohol dependence (OMIM:103780)
- STAT3 (signal transducer and activator of transcription 3): Acute promyelocytic leukemia (ORPHA:520, occasional)
- PML (PML nuclear body scaffold): Acute promyelocytic leukemia (ORPHA:520, occasional)
- TRAF3 (TNF receptor associated factor 3): Herpes simplex virus encephalitis (ORPHA:1930, occasional)
- FIP1L1 (factor interacting with PAPOLA and CPSF1): Acute promyelocytic leukemia (ORPHA:520, occasional)
- TICAM1 (TIR domain containing adaptor molecule 1): Herpes simplex virus encephalitis (ORPHA:1930, occasional)
- IRF2BP2 (interferon regulatory factor 2 binding protein 2): Acute promyelocytic leukemia (ORPHA:520, occasional)
- NUMA1 (nuclear mitotic apparatus protein 1): Acute promyelocytic leukemia (ORPHA:520, occasional)
- UNC93B1 (unc-93B1 regulator of TLR signaling): Herpes simplex virus encephalitis (ORPHA:1930, occasional)
- TLR3 (toll like receptor 3): Herpes simplex virus encephalitis (ORPHA:1930, occasional)
- TBL1XR1 (TBL1X/Y related 1): Acute promyelocytic leukemia (ORPHA:520, occasional)
- PRKAR1A (protein kinase cAMP-dependent type I regulatory subunit alpha): Acute promyelocytic leukemia (ORPHA:520, occasional)
- HTT (huntingtin): Huntington disease (ORPHA:399, occasional)
- CST3 (cystatin C): autosomal dominant adult-onset leukodystrophy without amyloid angiopathy (OMIM:621214, 1/1)
- TBK1 (TANK binding kinase 1): Herpes simplex virus encephalitis (ORPHA:1930, occasional)
- ADH1B (alcohol dehydrogenase 1B (class I), beta polypeptide): alcohol dependence (OMIM:103780)
- STAT5B (signal transducer and activator of transcription 5B): Acute promyelocytic leukemia (ORPHA:520, occasional)
- ZBTB16 (zinc finger and BTB domain containing 16): Acute promyelocytic leukemia (ORPHA:520, occasional)
- SGCE (sarcoglycan epsilon): myoclonic dystonia 11 (OMIM:159900, 3/39)
- GABRA2 (gamma-aminobutyric acid type A receptor subunit alpha2): alcohol dependence (OMIM:103780)
- NPM1 (nucleophosmin 1): Acute promyelocytic leukemia (ORPHA:520, occasional)
